# Momelotinib

Organism: Homo sapiens
Source: KEA3, KinomeScan library
Content: kinases bound by a drug in KINOMEscan assays

Kinases bound (122):
- AAK1 (AP2 associated kinase 1)
- ABL1 (ABL proto-oncogene 1, non-receptor tyrosine kinase)
- ACVR1 (activin A receptor type 1)
- ACVR1B (activin A receptor type 1B)
- ACVRL1 (activin A receptor like type 1)
- AMPK
- AURKA (aurora kinase A)
- AURKC (aurora kinase C)
- BMP2K (BMP2 inducible kinase)
- BMPR1A (bone morphogenetic protein receptor type 1A)
- BMPR1B (bone morphogenetic protein receptor type 1B)
- BUB1 (BUB1 mitotic checkpoint serine/threonine kinase)
- CAMK1D (calcium/calmodulin dependent protein kinase ID)
- CAMK1G (calcium/calmodulin dependent protein kinase IG)
- CAMK2A (calcium/calmodulin dependent protein kinase II alpha)
- CAMK2B (calcium/calmodulin dependent protein kinase II beta)
- CAMK2G (calcium/calmodulin dependent protein kinase II gamma)
- CDC42BPB (CDC42 binding protein kinase beta)
- CDK16 (cyclin dependent kinase 16)
- CDK4 (cyclin dependent kinase 4)
- CDK7 (cyclin dependent kinase 7)
- CHUK (component of inhibitor of nuclear factor kappa B kinase complex)
- CIT (citron rho-interacting serine/threonine kinase)
- CLK1 (CDC like kinase 1)
- CLK2 (CDC like kinase 2)
- CLK4 (CDC like kinase 4)
- COQ8B (coenzyme Q8B)
- CSF1R (colony stimulating factor 1 receptor)
- CSNK2A2 (casein kinase 2 alpha 2)
- DAPK1 (death associated protein kinase 1)
- DAPK2 (death associated protein kinase 2)
- DAPK3 (death associated protein kinase 3)
- DCLK3 (doublecortin like kinase 3)
- DMPK (DM1 protein kinase)
- DSTYK (dual serine/threonine and tyrosine protein kinase)
- EGFR (epidermal growth factor receptor)
- EIF2AK2 (eukaryotic translation initiation factor 2 alpha kinase 2)
- EIF2AK4 (eukaryotic translation initiation factor 2 alpha kinase 4)
- FLT3 (fms related receptor tyrosine kinase 3)
- FLT4 (fms related receptor tyrosine kinase 4)
- GAK (cyclin G associated kinase)
- GRK4 (G protein-coupled receptor kinase 4)
- HIPK1 (homeodomain interacting protein kinase 1)
- HIPK2 (homeodomain interacting protein kinase 2)
- HIPK3 (homeodomain interacting protein kinase 3)
- HIPK4 (homeodomain interacting protein kinase 4)
- IKBKB (inhibitor of nuclear factor kappa B kinase subunit beta)
- IKBKE (inhibitor of nuclear factor kappa B kinase subunit epsilon)
- IRAK1 (interleukin 1 receptor associated kinase 1)
- IRAK3 (interleukin 1 receptor associated kinase 3)
- JAK1 (Janus kinase 1)
- JAK2 (Janus kinase 2)
- JAK3 (Janus kinase 3)
- KCC2D
- KIT (KIT proto-oncogene, receptor tyrosine kinase)
- KKCC1
- KPCD1
- KPCD2
- LRRK2 (leucine rich repeat kinase 2)
- M4K1
- MAP3K19 (mitogen-activated protein kinase kinase kinase 19)
- MAP3K7 (mitogen-activated protein kinase kinase kinase 7)
- MAP3K9 (mitogen-activated protein kinase kinase kinase 9)
- MAP4K2 (mitogen-activated protein kinase kinase kinase kinase 2)
- MAPK10 (mitogen-activated protein kinase 10)
- MAPK15 (mitogen-activated protein kinase 15)
- MAPK7 (mitogen-activated protein kinase 7)
- MAPK8 (mitogen-activated protein kinase 8)
- MAPKAPK5 (MAPK activated protein kinase 5)
- MARK2 (microtubule affinity regulating kinase 2)
- MARK3 (microtubule affinity regulating kinase 3)
- MARK4 (microtubule affinity regulating kinase 4)
- MAST1 (microtubule associated serine/threonine kinase 1)
- MK09
- MKNK2 (MAPK interacting serine/threonine kinase 2)
- MP2K4
- MYLK2 (myosin light chain kinase 2)
- MYLK4 (myosin light chain kinase family member 4)
- NEK1 (NIMA related kinase 1)
- NEK3 (NIMA related kinase 3)
- NEK5 (NIMA related kinase 5)
- NEK6 (NIMA related kinase 6)
- NEK7 (NIMA related kinase 7)
- NEK9 (NIMA related kinase 9)
- NUAK1 (NUAK family kinase 1)
- NUAK2 (NUAK family kinase 2)
- PGFRB
- PHKG2 (phosphorylase kinase catalytic subunit gamma 2)
- PI4KB (phosphatidylinositol 4-kinase beta)
- PIK3CD (phosphatidylinositol-4,5-bisphosphate 3-kinase catalytic subunit delta)
- PIK3CG (phosphatidylinositol-4,5-bisphosphate 3-kinase catalytic subunit gamma)
- PIP5K1A (phosphatidylinositol-4-phosphate 5-kinase type 1 alpha)
- PKAC
- PKN2 (protein kinase N2)
- PKNB
- PLK3 (polo like kinase 3)
- PLK4 (polo like kinase 4)
- PRP4K (pre-mRNA processing factor kinase PRP4K)
- RET (ret proto-oncogene)
- RIOK1 (RIO kinase 1)
- RIOK3 (RIO kinase 3)
- ROCK1 (Rho associated coiled-coil containing protein kinase 1)
- ROCK2 (Rho associated coiled-coil containing protein kinase 2)
- RPS6KA5 (ribosomal protein S6 kinase A5)
- SBK1 (SH3 domain binding kinase 1)
- SGK1 (serum/glucocorticoid regulated kinase 1)
- SIK2 (salt inducible kinase 2)
- SRPK1 (SRSF protein kinase 1)
- SRPK2 (SRSF protein kinase 2)
- SRPK3 (SRSF protein kinase 3)
- STK16 (serine/threonine kinase 16)
- STK17A (serine/threonine kinase 17a)
- STK17B (serine/threonine kinase 17b)
- STK39 (serine/threonine kinase 39)
- SYK (spleen associated tyrosine kinase)
- TAOK1 (TAO kinase 1)
- TBK1 (TANK binding kinase 1)
- TNK1 (tyrosine kinase non receptor 1)
- TTK (TTK protein kinase)
- TYK2 (tyrosine kinase 2)
- ULK1 (unc-51 like autophagy activating kinase 1)
- ULK3 (unc-51 like kinase 3)
